Phenotype: Recurrent long bone fractures
Species: Homo sapiens
Database: Human Phenotype Ontology gene annotations
Description: An increased tendency to fractures of the long bones (Mainly, the femur, tibia, fibula, humerus, radius, and ulna).
Identifier: HP:0003084
Synonyms: Fractures of the long bones; Increased long bone fracture rate
Parent terms: is a Recurrent fractures; is a Long-bone fracture

Genes with this phenotype in their diseases (5):
- TNFRSF11A (TNF receptor superfamily member 11a): Paget disease of bone 2, early-onset (OMIM:602080)
- CLCN7 (Cl-/H+ antiporter 7): autosomal dominant osteopetrosis 2 (OMIM:166600)
- MTAP (methylthioadenosine phosphorylase): diaphyseal medullary stenosis-bone malignancy syndrome (OMIM:112250)
- TBCD (tubulin folding cofactor D): Early-onset progressive diffuse brain atrophy-microcephaly-muscle weakness-optic atrophy syndrome (ORPHA:496641, occasional)
- SQSTM1 (sequestosome 1): Paget disease of bone 3 (OMIM:167250)
